# MP_DECREASED_PRE_B_CELL_NUMBER

Organism: Mus musculus
Source: MSigDB 2026.2.Mm, Mammalian Phenotype Ontology

reduced number of the cells in the B lymphocyte lineage that have undergone VDJ rearrangement of the immunoglobulin heavy chain and are in the process of V-J rearrangement of the light chain: these cells express mu heavy chain on the cell surface

Members (67):
- Abl1 (Abl proto-oncogene 1, non-receptor tyrosine kinase)
- Aff1 (AF4/FMR2 family, member 1)
- Arid3a (AT-rich interaction domain 3A)
- Asxl1 (ASXL transcriptional regulator 1)
- Atm (ataxia telangiectasia mutated)
- Atp11c (ATPase, class VI, type 11C)
- Bcl2 (B cell leukemia/lymphoma 2)
- Blnk (B cell linker)
- Card11 (caspase recruitment domain family, member 11)
- Ccnd3 (cyclin D3)
- Cd24a (CD24a antigen)
- Cd79a (CD79A antigen (immunoglobulin-associated alpha))
- Cd79b (CD79B antigen)
- Crebbp (CREB binding protein)
- Cxcl12 (C-X-C motif chemokine ligand 12)
- Cxcr2 (C-X-C motif chemokine receptor 2)
- Cycs (cytochrome c, somatic)
- Dck (deoxycytidine kinase)
- Dclre1c (DNA cross-link repair 1C)
- Dkc1 (dyskeratosis congenita 1, dyskerin)
- Dsg3 (desmoglein 3)
- Ewsr1 (Ewing sarcoma breakpoint region 1)
- Flt3 (FMS-like tyrosine kinase 3)
- Flt3l (FMS-like tyrosine kinase 3 ligand)
- Fnip1 (folliculin interacting protein 1)
- Fzd9 (frizzled class receptor 9)
- Hax1 (HCLS1 associated X-1)
- Hspa9 (heat shock protein family A (Hsp70) member 9)
- Htra2 (HtrA serine peptidase 2)
- Ifng (interferon gamma)
- Ighm (immunoglobulin heavy constant mu)
- Ikzf1 (IKAROS family zinc finger 1)
- Il2rg (interleukin 2 receptor, gamma chain)
- Inpp5d (inositol polyphosphate-5-phosphatase D)
- Jak3 (Janus kinase 3)
- Kat6a (K(lysine) acetyltransferase 6A)
- Kmt2e (lysine (K)-specific methyltransferase 2E)
- Lrrc8a (leucine rich repeat containing 8A VRAC subunit A)
- Mgat5b (mannoside acetylglucosaminyltransferase 5, isoenzyme B)
- Msi2 (musashi RNA-binding protein 2)
- Myb (Myb proto-oncogene, transcription factor)
- Mzb1 (marginal zone B and B1 cell-specific protein 1)
- Nbn (nibrin)
- Pdia6 (protein disulfide isomerase associated 6)
- Pfdn1 (prefoldin 1)
- Pik3ap1 (phosphoinositide-3-kinase adaptor protein 1)
- Pik3r1 (phosphoinositide-3-kinase regulatory subunit 1)
- Pole3 (polymerase (DNA directed), epsilon 3 (p17 subunit))
- Polg (polymerase (DNA directed), gamma)
- Prkdc (protein kinase, DNA activated, catalytic polypeptide)
- Rad50 (RAD50 double strand break repair protein)
- Rag2 (recombination activating gene 2)
- Relb (Relb proto-oncogene, NFKB subunit)
- Rnf8 (ring finger protein 8)
- Serpini2 (serine (or cysteine) peptidase inhibitor, clade I, member 2)
- Sgpl1 (sphingosine phosphate lyase 1)
- Socs1 (suppressor of cytokine signaling 1)
- Sox4 (SRY (sex determining region Y)-box 4)
- Spi1 (Spi-1 proto-oncogene)
- Syk (spleen tyrosine kinase)
- Tcf12 (transcription factor 12)
- Tcf3 (transcription factor 3)
- Tet2 (tet methylcytosine dioxygenase 2)
- Twsg1 (twisted gastrulation BMP signaling modulator 1)
- Vpreb1a (V-set pre-B cell surrogate light chain 1A)
- Wbp1l (WW domain binding protein 1 like)
- Xrcc6 (X-ray repair cross complementing 6)

Exact source: MP:0008209
